ptpn13
Homo sapiens, Harmonizome dataset GeneRIF Biological Term Annotations

protein tyrosine phosphatase, non-receptor type 13 (APO-1/CD95 (Fas)-associated phosphatase). The protein encoded by this gene is a member of the protein tyrosine phosphatase (PTP) family. PTPs are signaling molecules that regulate a variety of cellular processes including cell growth, differentiation, mitotic cycle, and oncogenic transformation. This PTP is a large intracellular protein. It has a catalytic PTP domain at its C-terminus and two major structural domains: a region with five PDZ domains and a FERM domain that binds to plasma membrane and cytoskeletal elements. This PTP was found to interact with, and dephosphorylate, Fas receptor and IkappaBalpha through the PDZ domains. This suggests it has a role in Fas mediated programmed cell death. This PTP was also shown to interact with GTPase-activating protein, and thus may function as a regulator of Rho signaling pathways. Four alternatively spliced transcript variants, which encode distinct proteins, have been reported. [provided by RefSeq, Oct 2008] (NCBI Entrez Gene Database, 5783)

Set type: biological term
Association: gene-biological term associations from literature-supported statements describing functions of genes
Measurement: association by literature curation

Genes (15):
IRF8 PDCD10 ENTR1 CASP8AP2 TCF7L2 EFNB1 HDAC5 CCM2 CADM1 PTPN13 TCERG1 POU5F1B ETV6 SRC ERBB2
